Organism: Homo sapiens
Source: Enrichr library Rare Diseases AutoRIF Gene Lists
Set type: genes associated with a disease
Resource: https://amp.pharm.mssm.edu/geneshot/

Genes (29):
- DPM2 (dolichyl-phosphate mannosyltransferase subunit 2, regulatory)
- PIGK (phosphatidylinositol glycan anchor biosynthesis class K)
- CD14 (CD14 molecule)
- CD24 (CD24 molecule)
- PIGO (phosphatidylinositol glycan anchor biosynthesis class O)
- PIGX (phosphatidylinositol glycan anchor biosynthesis class X)
- PIGN (phosphatidylinositol glycan anchor biosynthesis class N)
- PIGF (phosphatidylinositol glycan anchor biosynthesis class F)
- CD55 (CD55 molecule (Cromer blood group))
- PIGT (phosphatidylinositol glycan anchor biosynthesis class T)
- GPI (glucose-6-phosphate isomerase)
- CD36 (CD36 molecule (CD36 blood group))
- PIGY (phosphatidylinositol glycan anchor biosynthesis class Y)
- PIGV (phosphatidylinositol glycan anchor biosynthesis class V)
- NCAM1 (neural cell adhesion molecule 1)
- PIGW (phosphatidylinositol glycan anchor biosynthesis class W)
- CD48 (CD48 molecule)
- PIGP (phosphatidylinositol glycan anchor biosynthesis class P)
- TF (transferrin)
- CD59 (CD59 molecule (CD59 blood group))
- PIGA (phosphatidylinositol glycan anchor biosynthesis class A)
- KDR (kinase insert domain receptor)
- PIGL (phosphatidylinositol glycan anchor biosynthesis class L)
- PIGB (phosphatidylinositol glycan anchor biosynthesis class B)
- CD34 (CD34 molecule)
- CD58 (CD58 molecule)
- PGAP2 (post-GPI attachment to proteins 2)
- PIGM (phosphatidylinositol glycan anchor biosynthesis class M)
- SP1 (Sp1 transcription factor)

Gene set: Glycosylphosphatidylinositol deficiency
